Disease: Dysgerminoma
Species: Homo sapiens
Database: DisGeNET, all sources
UMLS: C0013377
Class: Neoplastic Process

Score 0.1 to 0.3 (8):
- CTNNB1 (catenin beta 1)
- AKT1 (AKT serine/threonine kinase 1)
- CDH1 (cadherin 1)
- FGFR2 (fibroblast growth factor receptor 2)
- MAP3K1 (mitogen-activated protein kinase kinase kinase 1)
- OPCML (opioid binding protein/cell adhesion molecule like)
- PRKN (parkin RBR E3 ubiquitin protein ligase)
- PIK3CA (phosphatidylinositol-4,5-bisphosphate 3-kinase catalytic subunit alpha)

Score below 0.1, mostly text-mined (34):
KIT, SRY, TSPY1, IGHV1-12, BRCA1, TP53, RNF139, TSPY3, TSPY10, AFP, AMHR2, FOXL2, CD14, CYP19A1, CYP27B1, KRT7, PGD, POU5F1, PTEN, SLC22A3, SOX9, ZEB1, TLR4, TSN, VIM,
HMGA2, EFS, PADI4, YBX2, DDX4, PPP1R2C, NUTM1, POU5F1P3, POU5F1P4
